Organism: Mus musculus
Source: Enrichr library MGI Mammalian Phenotype 2017
Set type: genes associated with a phenotype

Genes (20):
- Icosl (icos ligand)
- Usp21 (ubiquitin specific peptidase 21)
- Irf7 (interferon regulatory factor 7)
- TNFRSF10A
- Trpm2 (transient receptor potential cation channel, subfamily M, member 2)
- Dgkz (diacylglycerol kinase zeta)
- Cxcr3 (C-X-C motif chemokine receptor 3)
- Trem2 (triggering receptor expressed on myeloid cells 2)
- Cxcl10 (C-X-C motif chemokine ligand 10)
- Sftpa1 (surfactant associated protein A1)
- Kit (Kit proto-oncogene receptor tyrosine kinase)
- Lilrb4a (leukocyte immunoglobulin-like receptor, subfamily B, member 4A)
- Il6 (interleukin 6)
- Runx3 (runt related transcription factor 3)
- Il10 (interleukin 10)
- Myd88 (myeloid differentiation primary response gene 88)
- Rigi (RNA sensor RIG-I)
- Tlr3 (toll-like receptor 3)
- Mir21a (microRNA 21a)
- Il18 (interleukin 18)

Gene list: MP:0008750 abnormal interferon level
